# myeloid leukemia

Organism: Drosophila melanogaster
Source: Alliance of Genome Resources disease annotations
Evidence codes: IEA electronic annotation

A leukemia that is located in myeloid tissue.

Associated genes (18):
- grn (grain): implicated via orthology, IEA based on GATA2 (Hsa)
- vis (vismay): implicated via orthology, IEA based on CUP9 (Sce)
- Ets65A (Ets at 65A): implicated via orthology, IEA based on ERG (Hsa)
- Ugt302K1 (UDP-glycosyltransferase family 302 member K1): implicated via orthology, IEA based on UGT1A1 (Hsa)
- hth (homothorax): implicated via orthology, IEA based on CUP9 (Sce)
- Ugt49B2 (UDP-glycosyltransferase family 49 member B2): implicated via orthology, IEA based on UGT1A1 (Hsa)
- Pvr (PDGF- and VEGF-receptor related): implicated via orthology, IEA based on PDGFRA (Hsa)
- btl (breathless): implicated via orthology, IEA based on FGFR1 (Hsa)
- NSD (Nuclear receptor binding SET domain protein): implicated via orthology, IEA based on NSD3 (Hsa)
- Pc (Polycomb): implicated via orthology, IEA based on CBX7 (Hsa)
- Ugt35C1 (UDP-glycosyltransferase family 35 member C1): implicated via orthology, IEA based on UGT1A1 (Hsa)
- SF2 (Splicing factor 2): marker via orthology, IEA based on SRSF1 (Hsa)
- htl (heartless): implicated via orthology, IEA based on FGFR1 (Hsa)
- GstT4 (Glutathione S transferase T4): implicated via orthology, IEA based on GSTT1 (Hsa)
- achi (achintya): implicated via orthology, IEA based on CUP9 (Sce)
- GstT1 (Glutathione S transferase T1): implicated via orthology, IEA based on GSTT1 (Hsa)
- GstT2 (Glutathione S transferase T2): implicated via orthology, IEA based on GSTT1 (Hsa)
- GstT3 (Glutathione S transferase T3): implicated via orthology, IEA based on GSTT1 (Hsa)

Further genes annotated to more specific terms (161):
Abl, Acer, Akt, Alh, Ance, Ance-2, Ance-3, Ance-4, Ance-5, aop, Asx, B52, Bgb, Brd7-9, Bro, bur, Calr, Cbl, CG10226, CG14882, CG3294, CG3556, CG3961, CG4820, CG5938,
CG7560, Cht10, Cht7, Cht9, Crk, csw, CycA, CycD, Cyp18a1, Cyp303a1, Cyp305a1, Cyp6a13, Cyp6a14, Cyp6a16, Cyp6a17, Cyp6a18, Cyp6a19, Cyp6a20, Cyp6a23, Cyp6a8, Cyp6a9, Cyp6d2, Cyp6d4, Cyp6g1, Cyp6g2,
Cyp6v1, Cyp6w1, Cyp9b1, Cyp9b2, Cyp9c1, Cyp9f2, Cyp9f3, Cyp9h1, dap, dos, dpn, E(z), E2f1, Egfr, EndoA, enok, Ercc1, Fadd, fal, Fas2, Fit1, Fit2, GATAd, Gpxl, Graf,
Ho, hop, htk, Idgf1, Idgf2, Idgf3, Idgf4, Idgf5, Idgf6, Idh, if, Jheh1, Jheh2, Jheh3, lap, Lnk, lz, Mdr49, Mdr50, Mdr65, Med, mei-P26, mr, MRP, Mrtf,
Myb, Myc, mys, Nct, nec, nej, Nf1, Nlp, Nos, Nph, Nup214, Nup98-96, p53, Pgi, phtm, pira, Plc21C, Prp8, Psc, Ras85D, RhoGAP1A, RunxA, RunxB, salm, salr,
SC35, sens-2, Sf3b1, slbo, Snmp1, Snmp2, Sod2, Spn27A, Spn28B, Spn28Da, Spn28Db, Spn28F, Spn31A, Spn38F, Spn42Dd, Spn43Aa, Spn47C, Spn53F, Spn55B, Spn88Ea, Spn88Eb, spo, spok, srp, Stat92E,
tai, Tet, Tet2, Top2, trx, Ts, Utx, velo, Xpd, XRCC1, Zyx

Identifier: DOID:8692
Synonyms: Granulocytic Leukemia; granulocytic leukemias; leukaemia myelogenous; Myelocytic Leukemia; Myelocytic Leukemias; Myelogenous Leukemia
Parent terms: is a leukemia
Child terms with annotated genes: juvenile myelomonocytic leukemia (6); atypical chronic myeloid leukemia, BCR-ABL1 negative (2); chronic myelomonocytic leukemia (3); monocytic leukemia (1); chronic myeloid leukemia (79); myeloid sarcoma (2); acute myeloid leukemia (112)
